platelet-type bleeding disorder 8
Homo sapiens, GenCC gene-disease validity submissions

Identifier: MONDO:0012354

Genes (1):
- P2RY12 (purinergic receptor P2Y12): limited (autosomal recessive, Ambry Genetics); definitive (autosomal recessive, ClinGen) PMID:11196645 PMID:12578987; strong (autosomal recessive, Labcorp Genetics (formerly Invitae)) PMID:12578987 PMID:16194207; supportive (autosomal recessive, Orphanet) PMID:11196645 PMID:12578987; 2 more
